hypodermal cell
Caenorhabditis elegans, Alliance of Genome Resources curated wild-type expression

primary cell type that forms the hypodermis.

Identifier: WBbt:0007846
Parent terms: is a epithelial cell; part of hypodermis
Child terms with annotated genes: hyp12 (23); hyp11 (78); hyp10 (87); hyp9 (82); hyp8 (81); PChR (1); PChL (1); hyp6 (59); hyp5 (52); hyp4 (55); hyp3 (46); hyp2 (38); hyp1 (39); hyp7 syncytium (169); seam cell (589); hook hypodermal cell (3); hyp13 (2); XXX cell (20); ray structural cell (9); male tail tip cell (11)
Further genes annotated only to more specific terms: 713

Genes expressed here (85):
- aass-1 (Saccharopine dehydrogenase): (all stages Ce, in situ reporter) PMID:30573525
- abcf-3 (ABC transporter domain-containing protein): (Nematoda Life Stage, in situ reporter) PMID:25101958
- apx-1 (Anterior pharynx in excess protein 1;Delta-like protein;EGF-like domain-containing protein): (Nematoda Life Stage, in situ reporter) PMID:18036582
- argn-1 (Arginase): (all stages Ce, in situ reporter) PMID:32305173
- asp-6 (Aspartic protease 6): (adult Ce, in situ reporter) PMID:17081123
- atgl-1 (PNPLA domain-containing protein;Patatin-like phospholipase domain-containing protein atgl-1): (Nematoda Life Stage, expression assay) PMID:37885348
- bed-3 (Zinc finger BED domain-containing protein 3): (Nematoda Life Stage, RNA in situ) PMID:29481869
- bet-1 (Bromodomain-containing protein bet-1): (Nematoda Life Stage, in situ reporter) PMID:20181741
- bicd-1 (Protein bicaudal D homolog): (comma embryo Ce, expression assay) PMID:29348144
- bus-5 (dTDP-D-glucose 4,6-dehydratase): (Nematoda Life Stage, in situ reporter) PMID:27009306
- C09F5.1 (BRICHOS domain-containing protein;BRICHOS domain-containing protein C09F5.1): (larva Ce, in situ reporter) PMID:29534049; (3-fold embryo Ce, in situ reporter) PMID:29534049
- C16E9.2 (DUF2045 domain containing protein;Transposase): (Nematoda Life Stage, in situ reporter) PMID:30401764
- C23G10.11 (Neuropeptide-Like Protein): (Nematoda Life Stage, in situ reporter) PMID:22348077
- cacn-1 (Splicing factor Cactin): (Nematoda Life Stage, in situ reporter) PMID:24999833
- cam-1 (Tyrosine-protein kinase receptor cam-1): (Nematoda Life Stage, in situ reporter) PMID:28993416
- ceh-38 (Homeobox protein ceh-38;One cut domain family member): (L2 larva Ce, in situ reporter) PMID:22901814; (L3 larva Ce, in situ reporter) PMID:22901814; 1 more
- chc-1 (putative clathrin heavy chain 1): (Nematoda Life Stage, in situ reporter) PMID:11175756
- clh-1 (CBS domain-containing protein): (Nematoda Life Stage, in situ reporter) PMID:33492228
- col-99 (Cuticle collagen 99;Putative cuticle collagen 99): (embryo Ce, in situ reporter) PMID:29550247
- crml-1 (CARMIL pleckstrin homology domain-containing protein): (Nematoda Life Stage, in situ reporter) PMID:26395474
- cyp-35B1 (CYtochrome P450 family): (Nematoda Life Stage, in situ reporter) PMID:21408062
- daf-31 (N-alpha-acetyltransferase daf-31): (Nematoda Life Stage, in situ reporter) PMID:25330189
- dip-2 (AMP-dependent synthetase/ligase domain-containing protein;DMAP1-binding domain-containing protein): (adult Ce, in situ reporter) PMID:30396999; (larva Ce, expression assay) PMID:30396999; 2 more
- edc-3 (DFDF domain-containing protein): (adult Ce, in situ reporter) PMID:30282029
- elp-1 (Echinoderm microtubule-associated protein-like elp-1;HELP domain-containing protein): (Nematoda Life Stage, in situ reporter) PMID:19014691
- elt-1 (GATA-type domain-containing protein;Transcription factor elt-1): (L2 larva Ce, in situ reporter) PMID:22901814; (Nematoda Life Stage, in situ reporter) PMID:16303852
- fmo-4 (Flavin-containing monooxygenase): (Nematoda Life Stage, in situ reporter) PMID:28859089
- gcn-1 (TOG domain-containing protein): (Nematoda Life Stage, in situ reporter) PMID:25101958
- grh-1 (GRHL1/CP2 C-terminal domain-containing protein;Grainyhead-like protein 1 homolog;Grh/CP2 DB domain-containing protein): (larva Ce, expression assay) PMID:36688410
- grl-5 (Ground-like domain-containing protein): (3-fold embryo Ce, in situ reporter) PMID:33872306
- grl-7 (Ground-like domain-containing protein): (3-fold embryo Ce, in situ reporter) PMID:33872306
- hmp-1 (Alpha-catenin-like protein hmp-1;Vinculin): (enclosing embryo Ce, in situ reporter) PMID:26923492; (Nematoda Life Stage, immunohistochemistry) PMID:9531567
- hmr-1 (Cadherin-related hmr-1): (enclosing embryo Ce, in situ reporter) PMID:26923492
- hpk-1 (Homeodomain-interacting protein kinase 1): (Nematoda Life Stage, in situ reporter) PMID:23904186
- hpo-9 (BTB/POZ domain-containing protein 9): (adult Ce, in situ reporter) PMID:35134179; (larva Ce, in situ reporter) PMID:35134179
- hrpk-1 (Heterogeneous nuclear ribonucleoprotein K homolog): (all stages Ce, expression assay) PMID:31584932
- hsf-1 (Heat shock transcription factor hsf-1): (Nematoda Life Stage, expression assay) PMID:33392968
- icl-1 (Malate synthase): (L3 larva Ce, in situ reporter) PMID:27090086
- K10B3.1 (Small EDRK-rich factor-like N-terminal domain-containing protein): (adult Ce, in situ reporter) PMID:20226563; (larva Ce, in situ reporter) PMID:20226563
- kin-20 (Casein kinase I isoform delta): (L2 larva Ce, in situ reporter) PMID:31910362
- kynu-1 (Kynureninase): (L3 larva Ce, in situ reporter) PMID:31177094; (L4 larva Ce, in situ reporter) PMID:31177094; 4 more
- lag-2 (Protein lag-2): (Nematoda Life Stage, in situ reporter) PMID:18036582
- let-805 (Fibronectin type-III domain-containing protein;SHOCT domain-containing protein): (Nematoda Life Stage, expression assay) PMID:29440357
- lin-23 (F-box domain-containing protein;F-box/WD repeat-containing protein lin-23): (larva Ce, in situ reporter) PMID:15082545; (adult Ce, in situ reporter) PMID:15082545
- lin-3 (EGF-like domain-containing protein;Protein lin-3): (Nematoda Life Stage, in situ reporter) PMID:21673654
- lin-44 (Abnormal cell lineage protein 44): (L2 larva Ce, in situ reporter) PMID:31804181
- lnkn-1 (Protein linkin): (adult Ce, in situ reporter) PMID:25437307; (L3 larva Ce, in situ reporter) PMID:25437307; 1 more
- lrp-1 (Low-density lipoprotein receptor-related protein): (larva Ce, in situ reporter) PMID:32069276; (adult Ce, in situ reporter) PMID:32069276
- micu-1 (Calcium uptake protein 1 homolog, mitochondrial): (Nematoda Life Stage, in situ reporter) PMID:31983639
- mir-53 (ncRNA): (Nematoda Life Stage, in situ reporter) PMID:29481550
- mir-57 (ncRNA): (Nematoda Life Stage, in situ reporter) PMID:29481550
- mml-1 (BHLH domain-containing protein;Protein WBSCR14 homolog): (Nematoda Life Stage, in situ reporter) PMID:27001890
- mob-4 (MOB-like protein phocein): (adult Ce, in situ reporter) PMID:34428327
- mom-2 (Protein mom-2): (Nematoda Life Stage, in situ reporter) PMID:23879250
- mtm-6 (Phosphatidylinositol-3,5-bisphosphate 3-phosphatase MTMR6;phosphatidylinositol-3,5-bisphosphate 3-phosphatase): (Nematoda Life Stage, in situ reporter) PMID:25479419
- nck-1 (NCK (Non-Catalytic region of tyrosine Kinase) adaptor protein family): (Nematoda Life Stage, in situ reporter) PMID:21443870
- ndg-4 (Nose resistant-to-fluoxetine protein N-terminal domain-containing protein): (Nematoda Life Stage, in situ reporter) PMID:24286221
- nekl-3 (Serine/threonine-protein kinase nekl-3): (larva Ce, in situ reporter) PMID:25523392; (adult Ce, in situ reporter) PMID:25523392
- nhr-23 (Nuclear hormone receptor family member nhr-23): (L4.3 larva Ce, expression assay) PMID:37854098; (1.5-fold embryo Ce, expression assay) PMID:33060131; 3 more
- nhr-25 (Nuclear hormone receptor family member nhr-25): (larva Ce, in situ reporter) PMID:29141961
- nhr-85 (Nuclear hormone receptor family member nhr-85): (Nematoda Life Stage, expression assay) PMID:37927911
- nmy-2 (Myosin-11): (Nematoda Life Stage, expression assay) PMID:26923492
- ogt-1 (UDP-N-acetylglucosamine--peptide N-acetylglucosaminyltransferase;protein O-GlcNAc transferase): (Nematoda Life Stage, in situ reporter) PMID:25419848
- pfd-6 (putative prefoldin subunit 6): (all stages Ce, in situ reporter) PMID:30478249
- pkc-3 (Protein kinase C-like 3): (comma embryo Ce, expression assay) PMID:32005655
- plin-1 (Perilipin-1 homolog): (larva Ce, in situ reporter) PMID:26357594; (fully-elongated embryo Ce, in situ reporter) PMID:26357594; 2 more
- pry-1 (Axin-like protein pry-1): (all stages Ce, in situ reporter) PMID:33319173
- ptr-18 (Patched-related protein 18): (3-fold embryo Ce, in situ reporter) PMID:33872306
- rib-1 (Exostosin-1 homolog): (Nematoda Life Stage, in situ reporter) PMID:28068429; (elongating embryo Ce, in situ reporter) PMID:28068429; 1 more
- rml-4 (NAD(P)-bd_dom domain-containing protein;dTDP-D-glucose 4,6-dehydratase): (Nematoda Life Stage, in situ reporter) PMID:27009306
- sax-7 (Fibronectin type-III domain-containing protein;Neuroglian): (Nematoda Life Stage, in situ reporter) PMID:24120131; (Nematoda Life Stage, in situ reporter) PMID:30555000
- selt-1.1 (Thioredoxin reductase-like selenoprotein T homolog selt-1.1): (all stages Ce, in situ reporter) PMID:28347729
- semo-1 (Methanethiol oxidase): (Nematoda Life Stage, in situ reporter) PMID:31557719
- sox-2 (HMG box domain-containing protein;Transcription factor sox-2): (Nematoda Life Stage, in situ reporter) PMID:23586691
- sqst-1 (ZZ-type domain-containing protein): (Nematoda Life Stage, in situ reporter) PMID:25419848
- sups-1 (SUppressor of Pkc-3 (pkc-3) Sterility): (larva Ce, in situ reporter) PMID:32005655; (elongating embryo Ce, in situ reporter) PMID:32005655; 1 more
- tcer-1 (Transcription elongation regulator 1;WW domain-containing protein): (Nematoda Life Stage, in situ reporter) PMID:19749979
- tes-1 (uncharacterized protein): (proliferating embryo Ce, expression assay) PMID:36384139
- tsp-14 (Tetraspanin-14): (Nematoda Life Stage, in situ reporter) PMID:35089916
- unc-23 (BAG domain-containing protein): (3-fold embryo Ce, in situ reporter) PMID:26435886
- unc-40 (Netrin receptor unc-40): (Nematoda Life Stage, in situ reporter) PMID:24004951
- unc-44 (AO66 ankyrin;Ankyrin-2;Trans-sialidase;UNC-44;ZU5 domain-containing protein): (L1 larva Ce, expression assay) PMID:28087624
- vha-12 (V-type proton ATPase subunit B 1): (Nematoda Life Stage, in situ reporter) PMID:22426883
- vwa-8 (ATPase dynein-related AAA domain-containing protein;VWFA domain-containing protein): (Nematoda Life Stage, expression assay) PMID:32656508
- wrt-2 (WaRThog (hedgehog-like family)): (embryo Ce, in situ reporter) PMID:32550385; (larva Ce, in situ reporter) PMID:32550385
